Polycystic Ovarian Syndrome
Homo sapiens, miEAA, HMDD precursor

microRNAs (25):
- hsa-mir-106b
- hsa-mir-122
- hsa-mir-145
- hsa-mir-146a
- hsa-mir-155
- hsa-mir-18b
- hsa-mir-193b
- hsa-mir-199b
- hsa-mir-21
- hsa-mir-223
- hsa-mir-23a
- hsa-mir-23b
- hsa-mir-25
- hsa-mir-27a
- hsa-mir-27b
- hsa-mir-32
- hsa-mir-320a
- hsa-mir-323a
- hsa-mir-324
- hsa-mir-34c
- hsa-mir-375
- hsa-mir-484
- hsa-mir-592
- hsa-mir-92b
- hsa-mir-93
